Organism: Homo sapiens
Source: Harmonizome dataset NURSA Protein Complexes
Set type: protein complex
Association: protein-protein complex associations by identification of protein in complex recovered using IP-MS
Measurement: protein complex by immuno-precipitation followed by mass spectrometry

Genes (118):
- ABRAXAS1 (abraxas 1, BRCA1 A complex subunit)
- ACTG1 (actin gamma 1)
- ACTL6A (actin like 6A)
- AHNAK (AHNAK nucleoprotein)
- AKR7A2 (aldo-keto reductase family 7 member A2)
- ALMS1 (ALMS1 centrosome and basal body associated protein)
- ARID1B (AT-rich interaction domain 1B)
- ATRX (ATRX chromatin remodeler)
- BABAM2 (BRISC and BRCA1 A complex member 2)
- BAP1 (BRCA1 associated deubiquitinase 1)
- BCL7C (BAF chromatin remodeling complex subunit BCL7C)
- BRCC3 (BRCA1/BRCA2-containing complex subunit 3)
- C4B (complement C4B (Chido/Rodgers blood group))
- C9orf40 (chromosome 9 open reading frame 40)
- CAPZB (capping actin protein of muscle Z-line subunit beta)
- CCAR2 (cell cycle and apoptosis regulator 2)
- CCT5 (chaperonin containing TCP1 subunit 5)
- CDYL (chromodomain Y like)
- CEP170 (centrosomal protein 170)
- CNTFR (ciliary neurotrophic factor receptor)
- CSNK1E (casein kinase 1 epsilon)
- CTBP2 (C-terminal binding protein 2)
- CUTA (cutA divalent cation tolerance homolog)
- DAXX (death domain associated protein)
- DCD (dermcidin)
- DDB1 (damage specific DNA binding protein 1)
- DDX46 (DEAD-box helicase 46)
- DENND4C (DENN domain containing 4C)
- DSP (desmoplakin)
- EEF1G (eukaryotic translation elongation factor 1 gamma)
- EHMT1 (euchromatic histone lysine methyltransferase 1)
- EHMT2 (euchromatic histone lysine methyltransferase 2)
- EIF2AK1 (eukaryotic translation initiation factor 2 alpha kinase 1)
- EIF4A2 (eukaryotic translation initiation factor 4A2)
- EIPR1 (EARP complex and GARP complex interacting protein 1)
- EPM2AIP1 (EPM2A interacting protein 1)
- EPRS1 (glutamyl-prolyl-tRNA synthetase 1)
- EXOSC6 (exosome component 6)
- FASN (fatty acid synthase)
- FHL3 (four and a half LIM domains 3)
- FYCO1 (FYVE and coiled-coil domain autophagy adaptor 1)
- GAPDH (glyceraldehyde-3-phosphate dehydrogenase)
- GATAD2B (GATA zinc finger domain containing 2B)
- GORAB (golgin, RAB6 interacting)
- GTF2I (general transcription factor IIi)
- GTF3C5 (general transcription factor IIIC subunit 5)
- HCFC1 (host cell factor C1)
- HDAC1 (histone deacetylase 1)
- HNRNPU (heterogeneous nuclear ribonucleoprotein U)
- HSP90AB1 (heat shock protein 90 alpha family class B member 1)
- HSPA1A (heat shock protein family A (Hsp70) member 1A)
- HSPA5 (heat shock protein family A (Hsp70) member 5)
- HSPA8 (heat shock protein family A (Hsp70) member 8)
- HSPA9 (heat shock protein family A (Hsp70) member 9)
- HUWE1 (HECT, UBA and WWE domain containing E3 ubiquitin protein ligase 1)
- KPNB1 (karyopherin subunit beta 1)
- MAD1L1 (mitotic arrest deficient 1 like 1)
- MAP3K2 (mitogen-activated protein kinase kinase kinase 2)
- MAP4 (microtubule associated protein 4)
- MECOM (MDS1 and EVI1 complex locus)
- MIER1 (MIER1 transcriptional regulator)
- NCOA6 (nuclear receptor coactivator 6)
- NCOR1 (nuclear receptor corepressor 1)
- NDRG1 (N-myc downstream regulated 1)
- NOLC1 (nucleolar and coiled-body phosphoprotein 1)
- NPM1 (nucleophosmin 1)
- NUCLEOLIN (nucleolin multifunctional protein)
- NUP153 (nucleoporin 153)
- PCBP1 (poly(rC) binding protein 1)
- PCBP2 (poly(rC) binding protein 2)
- PER1 (period circadian regulator 1)
- PHC3 (polyhomeotic homolog 3)
- PHF10 (PHD finger protein 10)
- PRMT5 (protein arginine methyltransferase 5)
- PUF60 (poly(U) binding splicing factor 60)
- RACGAP1 (Rac GTPase activating protein 1)
- RANBP2 (RAN binding protein 2)
- RBBP5 (RB binding protein 5, histone lysine methyltransferase complex subunit)
- RFC2 (replication factor C subunit 2)
- RPL13 (ribosomal protein L13)
- RPL7 (ribosomal protein L7)
- RPL8 (ribosomal protein L8)
- RPLP0 (ribosomal protein lateral stalk subunit P0)
- RPS3 (ribosomal protein S3)
- RPS4X (ribosomal protein S4 X-linked)
- RUVBL1 (RuvB like AAA ATPase 1)
- RUVBL2 (RuvB like AAA ATPase 2)
- SF3B2 (splicing factor 3b subunit 2)
- SMARCA4 (SWI/SNF related BAF chromatin remodeling complex subunit ATPase 4)
- SMARCB1 (SWI/SNF related BAF chromatin remodeling complex subunit B1)
- SMARCC1 (SWI/SNF related BAF chromatin remodeling complex subunit C1)
- SMARCC2 (SWI/SNF related BAF chromatin remodeling complex subunit C2)
- SMARCD1 (SWI/SNF related BAF chromatin remodeling complex subunit D1)
- SMARCE1 (SWI/SNF related BAF chromatin remodeling complex subunit E1)
- SNRPB (small nuclear ribonucleoprotein polypeptides B and B1)
- SPAG5 (sperm associated antigen 5)
- SULT1A3 (sulfotransferase family 1A member 3)
- TBL1XR1 (TBL1X/Y related 1)
- TKT (transketolase)
- TPD52L2 (TPD52 like 2)
- TRIM21 (tripartite motif containing 21)
- TRIM28 (tripartite motif containing 28)
- TUBA1B (tubulin alpha 1b)
- TUBA4A (tubulin alpha 4a)
- TUBB (tubulin beta class I)
- TUBB4B (tubulin beta 4B class IVb)
- TYW3 (tRNA-yW synthesizing protein 3 homolog)
- U2AF1 (U2 small nuclear RNA auxiliary factor 1)
- U2AF2 (U2 small nuclear RNA auxiliary factor 2)
- UBC (ubiquitin C)
- UIMC1 (ubiquitin interaction motif containing 1)
- VIM (vimentin)
- VPS50 (VPS50 subunit of EARP/GARPII complex)
- VPS52 (VPS52 subunit of GARP complex)
- WDR77 (WD repeat domain 77)
- WIZ (WIZ zinc finger)
- ZBTB21 (zinc finger and BTB domain containing 21)
- ZNF213 (zinc finger protein 213)

Gene set: BL6498 (EVI1)
